FLURBIPROFEN
Homo sapiens, Harmonizome dataset DGIdb Drug Targets 2026

A fluorobiphenyl that has formula C15H13FO2. (Chemical Entities of Biological Interest Ontology, CHEBI_5130)

Link: https://dgidb.org/results?searchType=drug&searchTerms=FLURBIPROFEN
Set type: drug
Association: protein-drug associations by data aggregation and curation
Measurement: association by data aggregation

Genes (9):
SLC36A1 UGT2B7 UGT1A1 PTGS2 PTGS1 BDNF PTGER2 CYP2C9 TARDBP
